NDRG3 (Homo sapiens): relations recorded in curated interaction databases

NDRG3 interacts with ATP1A3 (BioGRID) [PMID 33961781]; ATP1B1 (BioGRID) [PMID 33961781]; ATP1B3 (BioGRID) [PMID 33961781]; BASP1 (BioGRID) [PMID 35831314]; CFTR (IntAct) [PMID 36012204]; CNBP (BioGRID) [PMID 35831314]; CPLX1 (BioGRID) [PMID 22939629]; CSTF1 (BioGRID) [PMID 26344197]; ELAVL1 (BioGRID) [PMID 19322201]; EPRS1 (BioGRID) [PMID 35831314]; FXYD1 (IntAct/BioGRID) [PMID 28514442, 33961781]; FXYD3 (BioGRID) [PMID 33961781]; GARS1 (BioGRID) [PMID 26344197]; HRAS (IntAct/BioGRID) [PMID 30194290, 30639242]; KRAS (IntAct/BioGRID) [PMID 30194290, 30639242, 34079125]; LACTB2 (BioGRID) [PMID 22939629]; LAGE3 (BioGRID) [PMID 22939629]; LARS1 (BioGRID) [PMID 35831314]; MARS1 (BioGRID) [PMID 35831314]; NPEPL1 (BioGRID) [PMID 26344197]; NRAS (IntAct/BioGRID) [PMID 30194290]; PICK1 (IntAct/BioGRID) [PMID 26186194, 28514442, 33961781]; PRKN (BioGRID) [PMID 35256949]; RAB35 (BioGRID) [PMID 34079125]; RABAC1 (BioGRID) [PMID 23068607].
NDRG3 interacts with SAR1A (BioGRID) [PMID 35844135]; TARDBP (BioGRID) [PMID 26344197]; TIPARP (BioGRID) [PMID 35439318]; TLCD5 (BioGRID) [PMID 33961781]; TMC4 (BioGRID) [PMID 33961781]; TRIM25 (BioGRID) [PMID 29117863]; TRIM67 (BioGRID) [PMID 36215168]; TUSC3 (IntAct/BioGRID) [PMID 28514442, 33961781].